Disease: Other specified cardiac arrhythmias
Species: Homo sapiens
Database: DisGeNET, all sources
UMLS: C0348626
Class: Disease or Syndrome

Score 0.3 or more (11):
SCN3B, CACNA2D1, CACNB2, KCND3, KCNJ8, PKP2, SCN1B, SCN2B, SCN10A, HCN4, GPD1L

Score 0.1 to 0.3 (1):
SCN5A
